# TG(20:0/20:2n6/22:5(4Z,7Z,10Z,13Z,16Z))

Organism: Homo sapiens
Source: Harmonizome dataset HMDB Metabolites of Enzymes
Set type: metabolite
Association: protein-metabolite associations by manual literature curation
Measurement: association by literature curation

Genes (34):
- APOA1 (apolipoprotein A1)
- APOA4 (apolipoprotein A4)
- APOA5 (apolipoprotein A5)
- APOB (apolipoprotein B)
- APOC3 (apolipoprotein C3)
- APOE (apolipoprotein E)
- CD36 (CD36 molecule (CD36 blood group))
- CEL (carboxyl ester lipase)
- CES1 (carboxylesterase 1)
- CETP (cholesteryl ester transfer protein)
- CPT1A (carnitine palmitoyltransferase 1A)
- CPT1B (carnitine palmitoyltransferase 1B)
- CPT2 (carnitine palmitoyltransferase 2)
- DGAT1 (diacylglycerol O-acyltransferase 1)
- DGAT2 (diacylglycerol O-acyltransferase 2)
- LIPA (lipase A, lysosomal acid type)
- LIPC (lipase C, hepatic type)
- LIPE (lipase E, hormone sensitive type)
- LIPF (lipase F, gastric type)
- LIPG (lipase G, endothelial type)
- LPL (lipoprotein lipase)
- MGLL (monoglyceride lipase)
- MOGAT1 (monoacylglycerol O-acyltransferase 1)
- MOGAT2 (monoacylglycerol O-acyltransferase 2)
- MOGAT3 (monoacylglycerol O-acyltransferase 3)
- MTTP (microsomal triglyceride transfer protein)
- P4HB (prolyl 4-hydroxylase subunit beta)
- PLB1 (phospholipase B1)
- PNLIP (pancreatic lipase)
- PNLIPRP1 (pancreatic lipase related protein 1)
- PNLIPRP2 (pancreatic lipase related protein 2 (gene/pseudogene))
- PNPLA3 (patatin like domain 3, 1-acylglycerol-3-phosphate O-acyltransferase)
- PNPLA4 (patatin like domain 4, phospholipase and triacylglycerol lipase)
- SLC27A1 (solute carrier family 27 member 1)

Link: http://www.hmdb.ca/metabolites/HMDB45937
